Transcription: general machinery: RNA Pol II: CCR4/NOT
Caenorhabditis elegans, WormCat

Genes (10):
ccf-1, ccr-4, let-711, ntl-11, ntl-2.1, ntl-2.2, ntl-3, ntl-4, ntl-9, T26A8.4
